misfolded RNA binding
Escherichia coli K-12, Gene Ontology annotations

Binding to an RNA molecule that has assumed an incorrect conformation.

Identifier: GO:0034336
Parent terms: is a RNA binding
Aspect: molecular function
Evidence codes: IDA direct assay

Genes annotated directly (1):
- rpsL (30S ribosomal subunit protein S12): enables, IDA PMID:7958841
